# MYC (MYC proto-oncogene, bHLH transcription factor) (part 6 of 9)

Organism: Homo sapiens
Source: UniBind robust binding sites
Method: ChIP-seq peaks with a well-placed motif match, within 1000 bases of a transcription start site; from most of the collection's experiments

Genes with a site, most supported first, continued:
NPHP3-AS1 NPHP3-ACAD11 EPHB1 MRPS22 ZBTB38 TM4SF1-AS1 RTP1 FGF12 FGFR3 HTT-AS ENSG00000287331 SORCS2 HTRA3 ENSG00000246095 ENSG00000288940 LINC00682 SHISA3 LNX1-AS2 ADGRL3 ADAMTS3 AC104063.1 CDS1 HERC6 INTU LOC101927259
MGST2 TMEM154 HELT ENSG00000249116 ENSG00000279075 NENFP3 FBXL7 AC034222.2 NIM1K GPX8 ENSG00000248727 SHISAL2B CDK7 AC026726.1 NR2F1-AS1 LOC105379130 TH2LCRR DNAJC18 PCDHGA12 SH3TC2 MIR584 SH3TC2-DT LINC01932 IL12B ENSG00000249738
SLU7 NEURL1B ENSG00000289170 MSX2 UNC5A DOK3 AC008443.3 FARS2-AS1 F13A1 GMPR ID4 AL022726.1 H4C1 H2AC7 ENSG00000282988 H2BC7 HCG11 MIR3143 RNF39 ATAT1 NRM HCG20 ENSG00000228432 AL671883.3 ATF6B
ENSG00000230313 CLPSL2 DAAM2 PTK7 TTBK1 TJAP1 ENPP4 AL035701.1 ENPP5 DDX43 OOEP TTK DOP1A CYB5R4 CEP162 FUT9 FUT9-DT ENSG00000289501 ENSG00000290011 MARCKS CALHM6 GJA1 HEY2 HINT3 IL20RA
IFNGR1 KLHL7 ENSG00000230658 MIR196B SCRN1 TBX20 ENSG00000289335 ENSG00000289108 ENSG00000289177 GTF2IRD1P1 ZKSCAN5 ZSCAN21 LSM8 TNPO3 KLF14 GSTK1 PTPRN2 KBTBD11 ENSG00000284620 SOX7-AS1 NEFM PNMA2 HMBOX1 RBPMS XKR4
C8orf44-SGK3 PREX2 MSC-AS1 RAD54B AC016877.3 FZD6 LOC105369147 KCNQ3 TMEM71 ENSG00000280326 GSDMD ZNF252P-AS1 ZNF252P KLHL9 CDKN2B MOB3B ENSG00000285103 SUGT1P1 RNU7-124P ENTREP1 DAPK1 RPL31P43 LPAR1 PTGR1 ZNF883
ENSG00000291094 HDHD3 TNC OLFML2A MVB12B C9orf50 AL136141.1 MED27 MED22 AL807752.3 CLCN4 ASB9 DYNLT3 ATP6AP2 PINCR DLG3 DLG3-AS1 RPS4X CENPI TCEAL1 TMSB15B ENSG00000231728 PLS3-AS1 DOCK11 CHCHD2P1
CT45A10 MAMLD1 MTM1 GDI1 TNFRSF4 AL139287.1 LINC01770 CDK11A ENSG00000227775 LOC124903824 SPSB1 AL354956.1 TNFRSF1B MIR7846 AC254633.1 SDHB PADI2 OTUD3 CAMK2N1 ZNF436 ZNF436-AS1 FUCA1 TENT5B SESN2 LOC400748
TINAGL1 EXO5 ENSG00000238287 SPATA6 PATJ ENSG00000271200 IL12RB2 WLS PTGER3 NEXN FNBP1L TLCD4-RWDD3 ENSG00000225938 LINC01750 RNVU1-19 AC253572.2 AC244453.2 RNVU1-23 RNVU1-26 RNVU1-14 AC245014.3 CA14 AC242988.1 PRUNE1 PSMB4
AL391335.1 RAB13 ZBTB7B LOC124904686 AL590714.1 UHMK1 KIFAP3 PRRX1 RC3H1 KIAA1614-AS1 PHLDA3 PTPN7 ACTG1P25 ENSG00000291234 LRRN2 VASH2 RN7SKP49 WNT9A RNA5SP18 TRIM67 SIPA1L2 ARID4B GGPS1 EDARADD LINC02642
PTF1A GPR158 MYO3A APBB1IP ABI1 ODAD2 ENSG00000234811 ENSG00000259869 BMS1 WDFY4 TMEM273 LOC124902439 LRRTM3 ENSG00000289325 MYPN TLL2 HOGA1 ENSG00000249967 MORN4 ENSG00000166272 ENSG00000289972 ADD3 ENSG00000288938 ENSG00000227307 INSYN2A
UTF1 IFITM3 CDKN1C CARS1 AC108448.3 TRIM3 PARVA PLEKHA7 ENSG00000256282 TMEM86A PRR5L RAG1 TRAF6 ENSG00000280331 IFTAP RAG2 ALX4 PPP2R5B FAUP4 ENSG00000289339 SIPA1 MUS81 NADSYN1 TPBGL AP003086.1
ENSG00000289465 ENSG00000289230 MPZL2 MCAM OR8Q1P ST14 ADAMTS8 ENSG00000284687 PHC1 AC006581.2 CLEC2B ENSG00000255958 GPRC5D-AS1 KCNJ8 ENSG00000291250 CCDC184 ADCY6 ADCY6-DT TUBA1A GPD1 ENSG00000257137 LINC00592 ENSG00000257389 HOTAIR HOXC4
SNORD59A RDH16 NXPH4 ATP23 TAFA2 HELB AC025257.1 GLIPR1L1 AC121761.2 CSRP2 AC124784.1 GALNT4 ENSG00000270344 SCYL2 DEPDC4 LINC00485 ASCL4 FICD LINC01498 AC008119.1 USP30 HECTD4 OAS2 VSIG10 TAOK3
POP5 ENSG00000256742 CCDC62 KMT5A AC079949.1 AC079949.5 LINC00543 ENSG00000237637 ENSG00000235285 DIAPH3 LINC00354 ENSG00000235280 RNASE7 TMEM253 LRP10 AJUBA ENSG00000258457 ENSG00000259132 DHRS2 STXBP6 LINC02282 KLHDC1 PTGER2 ENSG00000289424 SPTB
RDH11 ENSG00000258623 GALNT16 AL359317.1 TTC9-DT ENSG00000259115 FOS TSHR SEL1L TRIP11 TUNAR ENSG00000258620 ENSG00000259717 TMEM179 MIR4710 GABRG3 AC127522.1 ITPKA GOLM2 ENSG00000289277 AC051619.8 LOXL1 RN7SL429P DNAJA4 ENSG00000277782
TTLL13 ENSG00000261147 IQGAP1 ENSG00000258754 ENSG00000251209 ASB7 MSLN ENSG00000260702 PRSS30P RBFOX1 DCUN1D3 ENSG00000283421 ARHGAP17 ENSG00000198106 ENSG00000289029 CTF1 SHCBP1 MT1E BEAN1 B3GNT9 RNA5SP429 TAT-AS1 AC009120.5 CHST6 AC099524.1
CDH13 ENSG00000256982 AC087392.5 RNASEK CHRNB1 TNFSF13 AC016876.3 RPL21P122 AC093484.2 DRC3 TOM1L2 EVPLL ALDH3A1 ATAD5 ADAP2 C17orf75 ENSG00000275613 AC243571.2 DDX52 KRT17 HSD17B1 RAMP2 RAMP2-AS1 NBR2 TMUB2
ASB16-AS1 HEXIM2-AS2 ARHGAP27 WNT9B SP6 AC018521.2 HOXB4 COL1A1 MYCBPAP AC021491.1 TOM1L1 TSPOAP1-AS1 RNVU1-34 KCNJ2-AS1 SDK2 BTBD17 HID1 EVPL SNORD1B ENSG00000280351 UTS2R LINC00668 AP005264.1 AC091043.1 AQP4
ZNF396 CELF4 LOC124904288 SETBP1 RAB27B TNFRSF11A DSEL DSEL-AS1 KISS1R DIRAS1 AC006538.4 PLIN4 ATG4D ENSG00000196826 ZNF564 RTBDN-AS1 PALM3 MIR1470 FAM32A ENSG00000279748 DDA1 ZNF708 AC011474.2 AC008738.1 U62631.1
AD000090.1 LIN37 LINC01535 AC005625.1 PSMD8 TTC9B CYP2S1 DMAC2 XRCC1 ZNF222 ENSG00000267022 ENSG00000267144 ZNF224 LOC93429 IZUMO1 SAXO3 KASH5 LOC101928295 PTH2 ENSG00000287001 SYT3 ZNF845 CNOT3 ZFP28 ZFP28-DT
PEG3 ZNF543 ZNF772 ENSG00000268163 ENSG00000268266 ZNF549 LINC02560 FLJ33534 CIMIP5 HS1BP3-IT1 EFR3B DPYSL5 FOSL2-AS1 ALK LINC02613 AC093702.1 LINC02579 VAX2 ENSG00000277764 ENSG00000289615 EMX1 WBP1 LBX2 ENSG00000281162 ENSG00000289167
TMEM37 GPR17 MIR4784 LYPD1 ENSG00000232606 CYTIP MARCHF7 AC009961.1 LY75 LY75-CD302 DHRS9 RAPGEF4 RAPGEF4-AS1 ENSG00000280414 FSIP2 ENSG00000226747 NDUFB3 HYCC2 SUMO1 MRPL44 AC017104.1 AC112721.2 LINC02610 AC012485.1 AGXT
AC093585.1 RSPO4 EBF4 AL136090.1 ENSG00000279164 APMAP AL035661.2 KIF3B ENSG00000287850 PXMP4 AL034422.1 TGM2 L3MBTL1 SERINC3 STAU1 PTGIS CEBPB LINC01271 ATP9A STX16 STX16-NPEPL1 GATA5 FNDC11 TNFRSF6B SOX18
OLIG2 KCNJ6 ERG ENSG00000205622 AP001063.1 COL18A1 LINC01694 TOP3B MMP11 CCDC117 ZMAT5 AC004882.3 SLC35E4 SYN3 KCNJ4 TOB2 LOC101927344 PARVG HDAC10 HRH1 CSTBP1 PPARG AC090952.2 RARB ENSG00000271943
RBMS3 TRANK1 WDR48 SCN11A GORASP1 TTC21A MIR5193 AC096920.1 WNT5A WNT5A-AS1 CADPS PSMD6 PROK2 LOC105377156 LINC00960 LOC124909397 IGSF11 GSK3B SLC49A4 KALRN EFCAB12 PEX5L PPP1R2 SDHAP1 NAA50P2
ZNF718 AC079140.6 ZNF141 WFS1 PPARGC1A GABRA2 ENSG00000249330 PDGFRA AC013724.1 SLC4A4 BMP3 PRKG2 PTPN13 UNC5C ENSG00000271474 TRPC3-AS1 LINC00499 AC112236.2 SMARCA5 GUSBP5 POU4F2 GRIA2 GASK1B-AS1 RAPGEF2 FAM218A
DDX60L HAND2 HAND2-AS1 LINC02268 CASP3 PRIMPOL IRX4-DT UBE2QL1 MIR4279 ISL1 ISL1-DT GCNT4 MCTP1 GPR150 YTHDC2 ENSG00000249421 PSD2-AS1 WDR55 NDFIP1 ZNF300 NIPAL4 ENSG00000285868 TTC1 TENM2 NKX2-5
DRD1 COL23A1 FLT4 FOXQ1 SERPINB9 AL138885.2 AL138885.3 LOC105374971 KIAA0319 ENSG00000288851 RIPOR2 H3C2 H4C4 ENSG00000290055 H2BC17 H2AC17 TRIM26 FLOT1 ENSG00000272273 AL645941.3 ZBTB22 MOCS1 TUBBP9 ATP6V0CP3 CRIP3
DRC5 RCAN2 RCAN2-DT ENSG00000111850 ENSG00000280277 ENSG00000283010 POU3F2 COQ3 ENSG00000289020 FIG4 AK9 FYN-DT HS3ST5 ZUP1 SERINC1 ENSG00000279114 HEY2-AS1 ENSG00000215878 RAET1L RGS17 LOC102724087 THBS2 ENSG00000273084 ZDHHC4 AC006482.1
SKAP2 HOXA11 CREB5 PDE1C SEPTIN7-DT ENSG00000188185 HECW1 AC005537.1 GCK IGFBP1 LOC650226 TYW1B CLDN3 RFC2 GATAD1 TMBIM7P BRI3 ENSG00000233705 CCDC136 SMO CPA4 WDR91 TMEM178B GIMAP2 PRSS51
C8orf48 PDGFRL LGI3 KIF13B RBPMS-AS1 TEX15 LINC01606 MCMDC2 MSC TRPA1 AC103952.1 RPS5P5 LRRCC1 KCNS2 TNFRSF11B HAS2 ENSG00000253227 MIR661 DOCK8-AS1 GLIS3 ENSG00000228322 MAHAC AL449423.1 ARID3C ENSG00000288586
MIR6853 DCAF10 ENSG00000232815 FRG1JP ENSG00000289159 ENSG00000224825 TRPM6 RNU6-1160P TMOD1 COL27A1 TNFSF15 RC3H2 AL669970.2 LINC02907 PORCN RNU6-722P MAGED1 SPIN2B AL022157.1 AL034397.2 MAGT1 RBM41 XIAP TENM1 ENSG00000232599
AIFM1 AL139234.1 RTL8B SAGE1 ATP6AP1 ATP6AP1-DT GAB3 MPP1 RNF223 ENSG00000289610 PRDM16 LINC02780 VAMP3 SLC45A1 SLC2A5 DRAXIN C1orf167 PLEKHM2 KIF17 TCEA3 SH3BGRL3 GPATCH3 KDF1 COL16A1 SYNC
GRIK3 ATP6V0CP4 CDC20 CDC20-DT RNF220 PTCH2 ENSG00000226499 LINC00853 ENSG00000225506 AL135960.1 AGBL4 TXNDC12 ENSG00000224680 ZYG11B NEGR1 MSH4 USP33 BCL10 ENSG00000223653 SNX7 OLFM3 LRIF1 AL360270.3 RNVU1-2A RNVU1-28
LINC01145 ENSG00000281571 NUDT17 ENSG00000234283 SF3B4 FLG-AS1 S100A14 ENSG00000285641 TPM3 MIR4258 FDPS TMEM79 GLMP LOC101928264 ENSG00000224358 LOC112268276 ENSG00000227907 AL359962.3 RCSD1 AL031733.2 TIPRL RC3H1-DT CRYZL2P AL390718.1 ATP2B4
NFASC AC096675.1 DSTYK SLC60A1 ENSG00000271680 PFKFB2 ENSG00000289071 G0S2 IRF6 ENSG00000289700 AL513314.1 STUM AL359764.2 PLD5 ENSG00000290683 ENSG00000226191 ENSG00000289367 ENSG00000289994 ST8SIA6 ARMC3 C10orf53 PCDH15 ZWINT LOC124902546 NEUROG3
LOC101929021 MRPS16 ENSG00000227540 GLUD1P3 ENSG00000235924 PLAC9 DYDC2 DYDC1 ENSG00000280134 RNLS ENSG00000289952 CH25H LOXL4 PAX2 PDZD7 NHLRC2 DCLRE1A DENND10 EBF3 TCERG1L SIGIRR ANO9 LMNTD2-AS1 BRSK2 KCNQ1
TRPM5 LOC101927708 ENSG00000284639 RIC3 RIC3-DT LINC00958 COPB1 ENSG00000290957 UEVLD ENSG00000255270 LUZP2 MPPED2 ENSG00000281880 LOC124902847 FBXO3 AC090692.3 CD82 LINC02716 ENSG00000254518 SEPTIN7P11 ENSG00000289621 ENSG00000288788 RPS2P37 AHNAK LRRN4CL
TMEM223 LGALS12 OTUB1 FERMT3 BATF2 ENSG00000275948 MASCRNA EHBP1L1 AP000879.2 P4HA3 P4HA3-AS1 WNT11 PRCP DDIAS RAB30 RAB30-DT RAB38 PIWIL4-AS1 CEP126 GUCY1A2 LAYN CADM1 SCN4B TRIM29 JHY
FYRD1 PKNOX2-DT PKNOX2 ENSG00000260209 AC005906.2 ANO2 PLEKHG6 LINC00612 A2M-AS1 PLBD1 PLBD1-AS1 H2AJ ENSG00000289909 SPX ENSG00000278969 STK38L TSPAN11 SYT10 ALG10B NELL2 ENDOU KCNH3 AC020612.4 ENSG00000257830 HOXC10
TESPA1 LOC124902947 AGAP2 TSPAN31 AC025262.4 ENSG00000225422 PTPRB ZFC3H1 AC011601.1 ALX1 USP44 VHRT ENSG00000257767 SDSL KSR2 DNAH10 GSX1 PDX1 LINC00365 LINC00426 TEX26-AS2 N4BP2L2 COG3 ENSG00000287599 MRPS31P5
MIR17 GPR183 AL442128.2 ENSG00000289354 ABHD4 AC243965.2 AL136419.3 EAPP NKX2-1 ENSG00000257520 FANCM KCNH5 ENSG00000259033 DPF3 ENSG00000133961 ACOT4 ENSG00000288797 GPATCH2L ENSG00000284959 AL136040.2 ENSG00000287663 AL135818.2 FBLN5 GSC ENSG00000285205
MIR203A MIR203B AL583722.2 ENSG00000276141 ENSG00000290399 OCA2 ENSG00000248334 GOLGA8M BMF CCDC9B RNU6-554P SLC51B LARP6 ENSG00000275527 ENSG00000275645 TMEM266 ISL2 DNAJA4-DT CHRNB4 ADAMTS7 ENSG00000261549 RHCG RN7SL736P NR2F2-AS1 SYNM
ENSG00000259475 LYSMD4 ENSG00000279255 TEDC2 ENSG00000260874 ZNF200 LINC00921 ENSG00000290183 ZNF174 ZSCAN32 AC012676.3 MPV17L ENSG00000261130 RPS15A COQ7 COQ7-DT LCMT1 HS3ST4 IL21R RABEP2 PRRT2 ENSG00000280893 MVP ENSG00000260678 ORAI3
ENSG00000261487 PHKB ITFG1 MIR3935 AC009107.1 LRRC36 KCTD19 TSNAXIP1 RANBP10 CDH1 ENSG00000279123 HYDIN PMFBP1 ZFHX3-AS1 AC009054.2 ZDHHC7 IRF8 RNU6-430P DOC2B CCDC92B OR1R1 OR3A2 SPNS2 PLD2 YBX2
ENSG00000224647 TNFSF12 TNFSF12-TNFSF13 SNORA48 AURKB MAP2K4 ARHGAP44 ARHGAP44-AS1 TVP23C TVP23C-CDRT4 ENSG00000263709 ENSG00000278977 AC079336.1 AC079336.4 ENSG00000279781 SLFN5 AC022916.1 SLFN11 ARHGAP23 MIR6867 ENSG00000264488 KRTAP2-4 HAP1 STAT5A FMNL1
ENSG00000267121 ARL17B ENSG00000244649 LINC03057 CALCOCO2 ACSF2 PRR11 ENSG00000237854 LOC124904048 ENSG00000291214 NPTX1 ENSG00000279692 AKAIN1 ENSG00000285575 ENSG00000280302 LDLRAD4 NOL4 ZSCAN30 ZNF271P AC011815.1 EPG5 MAPK4 ONECUT2 MC4R DOK6
LINC01029 ENSG00000286186 AC021594.2 PALM PLPPR3 PRTN3 EFNA2 TLE2 ENSG00000284490 GTF2F1 ENSG00000214347 TNFSF14 ICAM4 TMEM205 CCDC159 ACP5 ZNF833P ENSG00000289985 ZNF823 ENSG00000257355 ZNF878 ZNF44 RTBDN DCAF15 PDE4C
ZNF254 AC092279.1 ENSG00000283403 LOC100420587 ZBTB32 ALKBH6 ENSG00000248101 LOC101927572 ZFP82 ZNF382 ZNF829 ZNF781 FBXO27 ZNF780B PCAT19 MIR4531 APOC1P1 RSPH6A HIF3A FUT1 HSD17B14 KLK10 ZNF613 ZNF615 ZNF841
ZNF880 ZNF347 ZNF665 IL11 ZNF579 ZNF71 ZIM2-AS1 AC093390.2 AC108025.1 MIR3681HG MATN3 LOC100507562 ATAD2B TP53I3 KIF3C EMILIN1 SLC30A3 COX7A2L ENSG00000232202 PPM1B ENSG00000273106 ENSG00000285542 ENSG00000239332 AC008280.3 SPRED2
SNRNP27 EXOC6B SFXN5 MOB1A LBX2-AS1 DQX1 SEMA4F TACR1 ATOH8 MRPL35 REEP1 FAHD2A CNGA3 AC092675.2 LINC01159 GCC2 MERTK ENSG00000231747 EPB41L5 CNTNAP5 CNTNAP5-DT AC023347.1 ENSG00000290113 ENSG00000273537 ENSG00000277444
ENSG00000287115 GALNT13 CD302 AC009961.4 ENSG00000230104 HOXD13 HOXD11 RBM45 ENSG00000234595 DNAH7 CCDC150 ENSG00000282836 AC122136.1 WNT10A MIR375 RESP18 SPEG INHA EPHA4 SGPP2 PID1 AC009407.1 ENSG00000279809 KIF1A ENSG00000289556
RBBP9 ENSG00000227195 MIR663A ENSG00000282870 SLC12A5 SLC12A5-AS1 PFDN4 TFAP2C MIR3195 ENSG00000290523 RBM11 BTG3-AS1 UMODL1 SLC37A1 TMEM97P1 AC007666.2 AP000553.3 ENSG00000224465 ENSG00000253120 MYO18B ZNRF3-AS1 LOC105372988 ENSG00000279699 INPP5J H1-0
A4GALT UPK3A AL022328.3 LRRN1 ARL8B ENSG00000227110 SRGAP3 SRGAP3-AS4 CAMK1 AC087591.1 ENSG00000228956 ZNF385D-AS2 LRRFIP2 ENSG00000290046 C3orf62 HYAL1 ZNF717 ROBO2 LINC02050 EPHA3 EPHA6 ST3GAL6 ENSG00000239445 SENP7 LINC01215
SIDT1 FSTL1 GOLGB1 ENSG00000288868 CSTA LOC105374312 ENSG00000284660 EFCC1 RAB43 LOC124906284 BCL2L12P1 CPNE4 PLSCR4 TM4SF1 MISO1 RARRES1 LOC100287290 LINC01322 ENSG00000244039 ENSG00000240429 TTC14 TTC14-DT SOX2-OT LAMP3 DGKG
GMNC LINC00885 NRROS ENSG00000288990 ABCA11P AL645924.1 ENSG00000284727 ENSG00000290888 EVC2 PPP2R2C BOD1L1 MIR5091 ZBED11 ENSG00000288606 LGI2 ZCCHC4 RHOH LNX1 AASDH ENSG00000269921 YTHDC1 RASSF6 LOC101928893 WDFY3 WDFY3-AS2
MIR3684 ENSG00000248161 GSTCD INTS12 CASP6 METTL14 METTL14-DT EXOSC9 LINC03140 PABPC4L GLRB GALNTL6 GLRA3 LINC01093 LOC124901165 CFAP90 BASP1 BASP1-AS1 AC008875.1 MIER3 ENSG00000248127 AC104123.1 LNPEP NUDT12 PJA2
EPB41L4A LOC124900192 PRDM6 PRDM6-AS1 GRAMD2B ENSG00000277524 MZB1 PFDN1 AC008438.2 CD14 TAF7 ENSG00000288095 SYNPO RBM22 SAP30L SAP30L-AS1 DOCK2 RPL26L1 RPL26L1-AS1 ENSG00000251670 MIR4634 AACSP1 LY86 AL139095.5 RNU6-1114P
MBOAT1 ENSG00000227803 SOX4 ENSG00000291336 H2BC5 H2AC9P BTN2A1 H3C10 ZSCAN23 DHX16 PSORS1C1 C6orf47 IP6K3 MAPK13 MDGA1 PPP2R5D PPP2R5D-DT ENSG00000216775 LINC01564 LINC00472 ENSG00000286875 PRSS35 SNAP91 PKMP3 CNR1
ANKRD6 EPHA7 ENSG00000233797 Z99289.2 LAMA4 SMPDL3A CENPW MTCL3 ENSG00000255330 LAMA2 SAMD3 TMEM200A MOXD1 SLC2A12 PDE7B-AS1 ENSG00000234147 ENSG00000276680 MTRF1L SERAC1 GTF2H5 AL135910.1 LINC00574 UNCX MEOX2 ITGB8-AS1
HYCC1 MIR148A TRG-AS1 DBNL ENSG00000288746 CAMK2B C7orf57 AC099681.2 ZNF713 ENSG00000249773 SEMA3A LRRD1 DYNC1I1 DLX6 ENSG00000289760 POLR2J3-UPK3BL2 POLR2J3 TES ENSG00000279086 ANKRD7 FLNC LOC101928782 DENND2A ENSG00000285904 MIR6892
ENSG00000290095 ENSG00000284728 FAM66B AC087269.3 GATA4 LOC729732 ENSG00000284613 NPM2 ENSG00000289461 PNOC AC021678.2 ENSG00000289275 KCNB2 LOC105375903 STMN2 IMPA1 SDC2 RN7SKP155 PCAT2 FAM135B LYNX1-SLURP2 LOC100310756 SCX ZNF16 SPATA6L
ENSG00000232983 AL133410.2 LOC105376060 LINC01410 ENSG00000172014 PIP5K1B CEMIP2 GKAP1 LOC124900638 S1PR3 MIR3153 GNG10 BSPRY PAPPA PDCL PPP6C RALGPS1 DOLPP1 AL592211.2 ENSG00000279813 CACNA1B MID1IP1 AF241728.2 CXorf38 CHST7
PORCN-DT ENSG00000279155 ENSG00000230216 AL158055.1 AC233976.1 CENPVL3 ZXDB AR PJA1 INGX RTL5 FTX ENSG00000277922 NEXMIF XKRX ARMCX6 BEX2 RNF128 TSC22D3 MID2 KLHL13 ARHGEF6 SNORD61 GABRE ZFP92
AL645608.2 LOC100288175 LINC01342 ENSG00000290854 GABRD HES5 AL139246.5 ENSG00000238164 ENSG00000287828 ENSG00000227634 VPS13D PDPN FBLIM1 HSPB7 AL451042.1 ENSG00000291077 AL137127.1 WNT4 ENSG00000285873 EPHB2 IFNLR1 STPG1 ENSG00000261349 THEMIS2 ENSG00000270605
SNORA73B LINC01756 MTMR9LP ENSG00000278966 C1orf94 HYI HYI-AS1 ARTN TSPAN1 MOB3C SHISAL2A CYP2J2 FOXD3 FOXD3-AS1 CRYZ TYW3 MCOLN3 AC092807.2 ODF2L ENSG00000280040 VAV3 VAV3-AS1 GNAI3 ENSG00000290117 CHI3L2
DENND2C AL136376.1 TENT5C TENT5C-DT TBX15 NOTCH2NLA NBPF11 NBPF9 ENSG00000286185 NOTCH2NLC LINC00869 TARS2 S100A4 ENSG00000285779 SYT11 RIT1 CFAP45 LINC01133 COPA NCSTN F11R DEDD NDUFS2 STYXL2 SCYL3
NIBAN1 PKP1 SHISA4 ELF3 ETNK2 BLACAT1 RNU6-418P RASSF5 NSL1 TATDN3 LOC105372984 RN7SKP276 SPRTN EXOC8 RPS15P2 AL355472.2 MINDY3 GAD2 ENSG00000236894 AL390866.1 RNU6-1067P CCDC7 ENSG00000286409 FRMPD2 VSTM4
C10orf71 AC069547.2 UNC5B-AS1 RN7SL284P GHITM AL603756.1 SLC16A12 ENSG00000285846 CYP26A1 SLIT1 ACTR1A ENSG00000289954 ADRA2A ADRB1 SLC18A2 SLC18A2-AS1 LINC00867 ENSG00000254536 PRADX IGF2 ENSG00000285338 ZNF214 NLRP14 LMO1 SNORA3A
BDNF PAX6 LINC02722 ELF5 AL137224.1 AC068205.2 HSD17B12 MAPK8IP1 AMBRA1 MS4A13 TMEM216 MIR6514 DNAJC4 SPDYC EFEMP2 BBS1 FGF19 GRM5 RPS6P17 GRIA4 LOC100132078 NCAM1-AS2 BACE1 ESAM-AS1 SLC37A2
TMEM218 ENSG00000289631 KIRREL3-AS3 NTM SLC6A12-AS1 KDM5A B4GALNT3 ENSG00000256721 ENSG00000250770 DYRK4 KCNA1 AC006063.4 RN7SL391P AC018653.3 SMIM10L1 AC134349.1 AC022509.4 ENSG00000233381 ENSG00000276058 PCED1B-AS1 ASB8 ENSG00000269514 LMBR1L AC076968.1 ITGA5
ENSG00000278400 ENSG00000256083 FRS2 LGR5 SYT1 AC007656.2 ANO4 ASCL1 C12orf42 C12orf75 HVCN1 ENSG00000279925 CUX2 RSRC2 KNTC1 LINC02418 ENSG00000273167 ATP12A GPR12 N4BP2L1 DCLK1 CCNA1 EPSTI1 ITM2B MLNR
ENSG00000250299 ENSG00000273784 ENSG00000223458 MIR20A MIR18A MIR19A MIR19B1 ENSG00000289010 TRAV14DV4 DHRS4L2 AP4S1 STRN3 FKBP3 MDGA2 RTN1 RAB15 MAP3K9 COQ6 FAM161B FLVCR2-AS1 ENSG00000283627 EFCAB11 ENSG00000259053 ENSG00000279286 SLC24A4
CHGA PRIMA1 AL132642.1 DEGS2 RN7SL523P MARK3 IGHV4-34 IGHV4-59 NDN SNRPN ENSG00000214265 SNURF ATP10A ENTREP2 CDAN1 ENSG00000289948 DAPK2 ENSG00000289992 SNORD16 SNORD18A ENSG00000260173 ARNT2 ARNT2-DT ENSG00000259692 TM6SF1
AC024270.5 ENSG00000291212 KLHL25 NTRK3 AC087477.5 LOC105371022 AC015712.1 GCAWKR ARHGDIG PKD1-AS1 AC106820.4 PRSS27 ZNF597 ENSG00000262703 AC026401.2 NOMO3 PRKCB LINC02175 ENSG00000281348 ENSG00000261416 SALL1 LOC105371256 AC007491.1 ENSG00000289307 IRX5
ENSG00000279030 CES4A SNTB2 AP1G1 ENSG00000280152 OSGIN1 LINC02139 FOXF1 FOXC2 ENSG00000262294 AC040977.1 ENSG00000215067 FGF11 EFNB3 TMEM107 ENSG00000266824 PIK3R5 PIK3R5-DT LINC02093 LRRC75A ENSG00000274836 ENSG00000233098 CCDC144NL TNFAIP1 IFT20
CORO6 AC104564.2 RNU6-920P SUZ12 ENSG00000289211 LHX1-DT PGAP3 GRB7 CCR7 KRT19 LINC00910 ENSG00000288909 MPP2 ENSG00000288877 GRN FAM171A2 SPATA32 HOXB-AS1 MIR3185 DLX3 SAMD14 EPN3 ANKRD40CL MIR8059 PCTP
MIR142HG TBX2 ENSG00000267280 AC005746.2 AC005828.4 ENSG00000285947 CD79B CD300LB LOC107985074 ENSG00000289922 TIMP2 ENSG00000262772 AC100791.3 RPTOR ENSG00000289764 BAIAP2-DT MAFG-AS1 NOTUM CSNK1D ENSG00000288807 ENSG00000266575 EMILIN2 ENSG00000289061 CHMP1B ENSG00000260302
MC5R LONRF2P1 ASXL3 ENSG00000267642 AC104985.2 RMP24 ENSG00000278986 ARK2N ZBTB7C SERPINB5 CDH7 CBLN2 ENSG00000279397 HCN2 ENSG00000267036 GRIN3B S1PR4 ENSG00000289471 ENSG00000289254 EEF2 NRTN MIR6790 PRR36 ZNF699 ZNF563
NACC1 CLEC17A SLC1A6 ENSG00000268564 F2RL3 IL12RB1 ZNF675 VSTM2B TSHZ3 ZNF599 ZNF792 HAMP PPP1R14A ENSG00000269800 POU2F2 ENSG00000254887 MIR4323 PSG6 CADM4 KLC3 ENSG00000269151 MEIS3 AC026803.1 FCGRT PRRG2
NOSIP ZNF473CR ZNF473-AS1 KLK6 SIGLEC17P CLDND2 SIGLEC6 ZNF610 MIR935 PTPRH ENSG00000279063 FAM110C LINC01874 ENSG00000290112 ATP6V1C2 AC106875.2 MYCN RNA5SP89 ENSG00000274547 ENSG00000228481 CFAP36 ENSG00000228590 PAPOLG LINC01800 NFU1
RN7SL160P PAIP2B AC012366.1 LINC01291 ZNF892 ENSG00000289370 CRACDL ENSG00000277527 MALL ENSG00000278962 SAP130 SMIM39 CDRT15P3 GPR39 QTMAN-AS1 LOC124900532 ENSG00000224063 ENSG00000226553 SLC40A1 SGO2 NIF3L1 PPIL3 CREB1 ENSG00000223725 LINC01280
CDK5R2 FEV AC114803.1 ASIC4 AC079834.2 MOGAT1 PSMD1 EFHD1 ARL4C RAMP1 IFT54 ENSG00000225521 TCF15 TMEM74B SNPH BMP2 ENSG00000237259 LINC00652 LCDR RIN2 KIZ CST5 AL078587.1 AL078587.2 BCL2L1-AS1
DUSP15 MAP1LC3A AL356652.1 ENSG00000289895 SNAP23P1 RN7SL672P LINC01716 ENSG00000218018 LAMA5-AS1 SLCO4A1-AS1 NTSR1 MIR124-3 ZBTB46 LOC102724594 LOC102724652 ANKRD20A11P HSPA13 SYNJ1 PAXBP1-AS1 ENSG00000289939 DNAJC28 KCNE1 LINC01436 PDE9A U2AF1
ENSG00000286549 KRTAP12-2 ENSG00000273796 AP001469.3 UFD1-AS1 C22orf39 ENSG00000284060 IGLV9-49 ENSG00000253234 LOC105372969 ENSG00000285690 IGLL3P ENSG00000289489 PIK3IP1 ENSG00000228839 NCF4-AS1 RPL4P6 LINC01639 ENSG00000213279 PANX2 LMCD1 ENSG00000235338 LINC01267 ENSG00000249786 RNU6-922P
RPL15 ENSG00000265028 TRIM71 ZNF620 ENSG00000289169 ENSG00000232354 MIR138-1 PRSS50 UCN2 IHO1 TRAIP TMEM115 CACNA2D2 C3orf18 CEP15 PRICKLE2-AS3 ADAMTS9 ZNF654 LINC01990 AC117509.1 7SK ENSG00000280042 CFAP92 ENSG00000289351 TMEM108
KY SPSB4 PAQR9 PAQR9-AS1 AC108751.4 LOC101928105 SPTSSB KCNMB3 AC084211.1 DCUN1D1 VWA5B2 THPO EHHADH MIR5588 MAP3K13 CCDC50 ENSG00000289219 ENSG00000251535 ENSG00000248564 TMEM271 NEUID STK32B CRMP1 S100P ENSG00000279859
PCDH7 ENSG00000261761 ENSG00000285454 SGCB SPMAP2L CDKL2 SOWAHB PRDM8 PRDM8-AS1 NKX6-1 BANK1 COL25A1 COL25A1-DT NEUROG2-AS1 NEUROG2 NDNF TRPC3 BLTP1 BBS12 ENSG00000224786 PLK4 SPOCK3 AC080188.1 ENSG00000288728 MIR4276
MTNR1A ENSG00000272297 ENSG00000260774 LOC124900931 ENSG00000271119 ENSG00000291055 LOC100419318 MARCHF11 CPLANE1 CPLANE1-AS1 GDNF ENSG00000248587 PLCXD3 PELO ITGA1 IL31RA BDP1 LOC340090 SV2C EDIL3 EDIL3-DT ENSG00000287180 ENSG00000272523 ENSG00000289260 ENSG00000230612
CCNI2 SOWAHA FSTL4 AC005355.1 AC034206.1 PDGFRB AC091979.2 ADRA1B ZBED8 CCNG1 ENSG00000254186 TLX3 LOC105377727 SIMC1 ENSG00000234261 NRSN1 ENSG00000289117 LOC105374988 POM121L2 LINC00533 ENSG00000288805 HLA-E PRRT1 HSD17B8 KRT18P9
PACSIN1 MIR7111 BRPF3 ENSG00000246982 GNMT ENSG00000245261 SACK1B LINC00680 LOC101927293 ENSG00000283352 IRAK1BP1 ENSG00000289988 CCNC GRIK2 TSPYL4 VGLL2 SLC35F1 LOC102723690 AL355337.1 CCDC170 TMEM242 ENSG00000271040 SYTL3 TAGAP ENSG00000288845
ENSG00000287656 AL109933.5 LOC124901457 AL445307.1 BX322234.2 AL603783.1 DLL1 AC093627.3 ENSG00000287541 AC007128.2 THSD7A ENSG00000271253 DNAH11 AC010719.1 HOXA-AS3 ENSG00000273961 AC020743.1 DDC-AS1 LINC01446 ENSG00000223559 SAPCD2P4 ENSG00000227397 ENSG00000272693 TYW1 MLXIPL
RCC1L ENSG00000289059 CCDC146 ENSG00000214439 ENSG00000291121 MAGI2 PCLO SEMA3D ABCB4 SEM1 NPTX2 ENSG00000288889 LNCPRESS1 CTB-30L5.1 PIK3CG CTTNBP2 AASS ENSG00000234418 TMEM229A AC006148.1 ENSG00000289434 BPGM EPHB6 RNY1 ZNF467
NOS3 GBX1 WDR86 KBTBD11-AS1 AC019257.2 ENSG00000253853 LINC03021 CLDN23 BLK FAM86B1 PDLIM2 RHOBTB2-AS1 AF106564.1 ENSG00000287185 SCARA3 NUGGC AC022034.4 ENSG00000270980 ENSG00000285655 TERF1 AC037450.1 INTS8 GDF6 MATN2 KCNV1
MED30 ENSG00000278454 ADGRB1 LYNX1 PDCD1LG2 C9orf72 TESK1 PAX5 FRMPD1 RNA5SP283 AL512625.3 LOC105379444 ANKRD20A3P ENSG00000290971 QNG1 AL161729.2 LOC100288416 SUSD1 ZFP37 AL157829.1 TRAF1 RABGAP1 ENSG00000286718 MIR199B MIR3154
MIGA2 OLFM1 PAEP ENTPD2 SHROOM2 RAB9A PPEF1 MAP3K15 MAP7D2 TAB3 ENSG00000223714 ENSG00000235636 TFE3 CCDC120 FGD1 PAGE2B PAGE2 MAGEH1 NBDY ZXDA ARHGEF9 LOC128031833 EDA IGBP1 IL2RG
ENSG00000285171 RPS6KA6 GPRASP3 TCEAL8 RAB9B FRMPD3 PSMD10 ATG4A CHRDL1 AMOT RHOXF1P1 OCRL CLIC2 SPRY3 AC006157.1 TNFRSF18 RN7SL657P CFAP74 AL139246.4 GFOD3P ENSG00000228750 RBP7 FBXO2 FBXO44 RNU1-1
RNU1-5P RNU1-2 ENSG00000289402 ENSG00000231978 C1QC HTR1D ENSG00000284657 AL606491.1 FGR LINC01778 DLGAP3 EVA1B SNORD38A CYP4X1 TTC39A-AS1 YIPF1 LINC00466 LINC01707 ST6GALNAC5 ENSG00000286758 ENSG00000224093 SLC44A3 CNN3 ENSG00000235501 PLPPR5
PLPPR5-AS1 CFAP276 CELSR2 SPAG17 LOC105378930 LOC124904613 NBPF12 H3C13 H2BC20P OTUD7B ARNT PI4KB AL391069.3 RIIAD1 ENSG00000278694 LENEP MUC1 RXFP4 SLC25A44 SLAMF8 MIR4259 ENSG00000287040 VANGL2 FCRLA OLFML2B
NUF2 RGS5 LOC127814295 AL356441.1 AL358115.1 DNM3 TNFSF18 FAM163A KIAA1614 LOC124904478 ENSG00000229989 SYT2 CYB5R1 ENSG00000288925 GOLT1A RBBP5 LEMD1 LEMD1-DT IKBKE LAMB3 C1orf115 LINC02257 CCDC185 FBXO28 MIXL1
LINC01354 ENSG00000288760 NID1 ENSG00000235371 FMN2 ADARB2 ENSG00000234556 ENSG00000289882 MANCR AKR1E2 ENSG00000291045 GATA3 MIR4293 MEIG1 ST8SIA6-AS1 MKX MIR7162 LOC105376478 ENSG00000289898 LYZL2 ZNF25 ZNF25-DT LOC441666 RET AL137026.3
CXCL12 GPRIN2 DKK1 PRKG1-AS1 ENSG00000289834 TET1 CDH23 ENSG00000230526 ENSG00000235316 KCNMA1 LINC00857 RBP4 RNA5SP324 ANKRD2 SFRP5 CRTAC1 INA AL121929.3 SH3PXD2A ENSG00000228261 CFAP58 CFAP58-DT SORCS3 SORCS1 AFAP1L2
ENSG00000228485 ENSG00000282413 GPR26 AL445237.1 LINC01164 KNDC1 ADAM8 TNNI2 IGF2-AS LOC101927825 SYT9 CYB5R2 EIF3F SWAP70 DKK3 SPON1 CALCB ABCC8 ENSG00000287898 KCNC1 SAAL1 ENSG00000255254 LDHC PTPN5 NAV2-AS3
GAS2 KCNA4 ENSG00000285283 AC087521.1 TSPAN18 DDB2 YPEL4 GLYATL1 SLC15A3 ZBTB3 CHRM1 FLRT1 AP000721.2 PYGM MAJIN VPS51 MIR612 AP000769.2 CNIH2 ENSG00000245156 AP001107.2 ANO1 ENSG00000256681 AP001972.4 MAP6
MOGAT2 AP001189.5 FAM181B FAT3 PGR ENSG00000282728 CFAP300 CWF19L2 C11orf65 C11orf87 CRYAB HSPB2 HSPB2-C11orf52 TEX12 LINC02703 JAML ENSG00000280032 AP000941.1 NLRX1 C1QTNF5 NECTIN1-AS1 POU2F3 MIR100HG LOC124900305 SCN3B
ROBO3 LOC101929538 KCNJ5-AS1 ENSG00000289223 ADAMTS15 AP001999.2 WNT5B CACNA2D4 ENSG00000246627 ENSG00000242444 NTF3 PIANP C1RL C1RL-AS1 FAM66C KLRC4 ENSG00000255819 ABCC9 LINC02909 KRT78 ENSG00000273046 OR10AE3P KIF5A LINC03235 WIF1
RNA5SP362 IRAK3 ATXN7L3B BBS10 ENSG00000257820 DUSP6 ENSG00000205056 CRADD ENSG00000225185 PAH ENSG00000289557 ACACB TRPV4 MIR4497 TBX3-AS1 AC084291.1 MSI1 ENSG00000239881 AC145423.3 TCTN2 ENSG00000256827 GALNT9 ENSG00000255916 AC131212.1 RNU4-9P
SHISA2 SOHLH2 FREM2 KBTBD7 ENSG00000176882 AC000403.1 GPC5 SOX21 HS6ST3 OXGR1 NALCN FGF14 ENSG00000290808 SLC7A7 RBM23 ENSG00000237054 RNF212B NGDN PRKD1 ENSG00000289903 NID2 ENSG00000258503 LGALS3 DLGAP5 TMEM260
OTX2 LOC124903324 SLC35F4 ARMH4 ENSG00000288779 SLC8A3 ENSG00000258689 AC004817.3 PSEN1 ACOT6 SYNDIG1L BATF IFT43 AC016526.4 DIO2 DIO2-AS1 NRDE2 TTC7B UBR7 GON7 TCL1A BDKRB2 ENSG00000258691 BDKRB1 LINC02314
